Organism: Mus musculus
Source: miEAA, miRTarBase mature

microRNAs (6):
- mmu-miR-1195
- mmu-miR-128-3p
- mmu-miR-27a-3p
- mmu-miR-27b-3p
- mmu-miR-3089-5p
- mmu-miR-804

microRNA set: Ranbp17
